Organism: Bos taurus
Source: Gene Ontology annotations
Aspect: biological process
Evidence codes: IEA electronic annotation

Genes annotated directly: involved in, IEA (6):
ATG7, ITCH, PRKAA1, PRKAA2, PRKN, TRIM32

Further genes annotated to more specific terms (291):
GRSF1, TGFB1I1, BAG3, PATL1, MYLIP, LRP1, NANOS2, ZC3H12D, AMBRA1, LRRK2, DDRGK1, RC3H2, TRIM23, ACTN3, CSNK1D, ASB11, VPS35, ADRA2A, RUFY4, AMER1, PAN3, ASB5, RAB3GAP2, GJA1, SORL1,
IFNB1, SIRT1, TNRC6A, FOXO3, IGF1, STK11, RILP, RNFT2, SH3RF2, ZSWIM8, DEPDC5, TUT1, ENPP7, TMEM59, SOCS5, MLXIPL, NKD1, NANOS3, SLC35D3, AXIN2, PPEF1, MTLN, PIM2, YTHDF2, FXR1,
PNPLA2, TNFAIP3, SRC, PIP4K2A, STING1, FBXW8, CALCOCO2, DCAF1, HSPB8, PAQR3, YTHDF3, MSN, RAB37, CNOT3, PAFAH1B2, ZFP36, DND1, SIRT6, UBQLN2, TNRC6B, NANOS1, SCT, NKD2, CDC20B, LARP1,
DAGLB, IRS1, F1MWI1, TWIST1, ZC3H12B, SNCA, PIWIL1, DXO, TARDBP, CNOT9, SMCR8, CDK5RAP3, TUT7, ZFP36L1, TRIB3, FOXO1, TFEB, TRIM65, TSC2, MARCHF2, CDC20, CLU, TBK1, DTX3L, PLK1,
PIWIL2, RNF139, ULK1, DVL1, TMX1, TMTC3, ROCK1, USP20, PABPC1, PRXL2C, SET, PABPN1L, BECN1, SH3BP4, CNOT1, AGO3, OAZ2, PNLDC1, CUL4A, DAB2IP, LOC787679, ADRB3, RACK1, METTL16, APOA4,
HSPA1A, CCDC6, DCP1B, LRSAM1, RB1CC1, ATG13, LSM1, SESN3, PRKD1, SGSM3, NPRL3, SAMD4B, CSNK2A1, LDLR, UBQLN1, DCPS, YTHDF1, TUT4, PNPT1, ASB9, TRIM13, ECSCR, RNF152, RNF31, A0A3Q1LVG5,
MOV10, AXIN1, IL6, CNOT7, ADRB2, FBXW7, VIP, IRGQ, RIDA, SOX17, RETN, ABCD2, TRIM21, PACSIN3, HTT, TNRC6C, DDA1, DELE1, SNX7, GSK3B, LOC100139549, SIK2, WDR24, HSPA5, CAMKK2,
SOCS4, HNF4A, PARN, TICAM1, DCP1A, SLC25A5, PRKACA, QKI, STX5, IFNG, SNX4, CHEK2, ZFP36L2, PSMD10, GH1, FYCO1, FAF1, LAPTM5, MTOR, L3MBTL3, UBR4, PLIN5, WDR45, PIP4K2C, NOP53,
CCDC22, SUPV3L1, NOD1, RNFT1, ALKBH5, FTO, ABHD5, PRR5L, AGO2, GTSF1, PTK2B, UFL1, PAN2, APOA5, BCAP29, ZC3H18, ATG101, RPGR, PDE12, DCP2, RC3H1, ATG2A, RAB3GAP1, PATL2, VGLL4,
TRIM8, USP5, PIK3C2A, APOA2, WAC, PRKCD, DIS3L2, PTPN1, SIRT2, GTPBP1, SNF8, OSBPL7, DEPTOR, SETD2, NOD2, NUB1, FLCN, DTL, IL4, HDAC6, MTDH, SESN2, DHX36, BAG6, NRDC,
TMEM259, MID2, OAZ1, MDM2, CDC37, CDK16, APOC2, CPEB3, ZC3HAV1, MUL1, FBXO7, DAPK1, PIAS1, APOE, USP13, PRICKLE1, METTL14, NEURL3, ZC3H12A, ELAPOR1, DET1, SVIP, VSIR, PHKA1, ENDOG,
TRIB2, HK2, TP53INP1, UBE2A, IRS2, GABARAP, VCP, OAZ3, KAT5, PIP4K2B, GSK3A, DCN, SLC25A4, PUM1, IL1B, AKT1

GO term: positive regulation of catabolic process
Any process that activates or increases the frequency, rate or extent of the chemical reactions and pathways resulting in the breakdown of substances.
Identifier: GO:0009896
Synonyms: positive regulation of breakdown; positive regulation of catabolism; positive regulation of degradation; up regulation of catabolic process; up-regulation of catabolic process; upregulation of catabolic process
Parent terms: is a positive regulation of metabolic process; is a regulation of catabolic process
Regulates: positively regulates catabolic process
Child terms with annotated genes: positive regulation of mitochondrial RNA catabolic process (3); positive regulation of autophagy (99); positive regulation of nucleotide catabolic process (4); positive regulation of protein catabolic process (103); positive regulation of glycogen catabolic process (1); RNA destabilization (57); positive regulation of lipid catabolic process (20); positive regulation of mRNA catabolic process (63); positive regulation of collagen catabolic process (1); positive regulation of ornithine catabolic process (1); positive regulation of hydrogen peroxide catabolic process (1); positive regulation of DNA catabolic process (1); positive regulation of glucose catabolic process to lactate via pyruvate (1); positive regulation of miRNA catabolic process (3); positive regulation of receptor catabolic process (4)
